Organism: Saccharomyces cerevisiae S288C
Source: Saccharomyces Genome Database phenotype annotations

Genes whose perturbation gives this phenotype (2):
- POS5 (NADH kinase): null, classical genetics PMID:23291433
- NAR1 (iron-sulfur cluster assembly protein NAR1): repressible, classical genetics PMID:19335616

Phenotype: oxidative stress resistance: decreased (diatomic oxygen)
Parent terms: is a oxidative stress resistance: decreased
